Organism: Mus musculus
Source: miEAA, GO Annotations indirect mature

microRNAs (27):
mmu-miR-129-1-3p mmu-miR-466j mmu-miR-1896 mmu-miR-129-2-3p mmu-miR-466l-5p mmu-miR-335-3p mmu-miR-7b-5p mmu-miR-466i-5p mmu-miR-466h-5p mmu-miR-326-3p mmu-miR-669m-5p mmu-miR-30e-5p mmu-miR-17-5p mmu-miR-301b-3p mmu-miR-324-5p mmu-miR-466m-5p mmu-miR-3110-5p mmu-miR-3085-3p mmu-miR-466d-5p mmu-miR-466n-5p mmu-miR-122-5p mmu-miR-5125 mmu-miR-3087-3p mmu-miR-466k mmu-miR-3470a
mmu-miR-125b-5p mmu-miR-3064-5p

microRNA set: endocytic vesicle membrane (GO:0030666)
